HAT1 binding targets
Arabidopsis thaliana, Plant Cistrome DAP-seq (O'Malley et al. 2016)

Family: Homeobox
Product: Homeobox-leucine zipper protein 4 (HB-4) / HD-ZIP protein
GEO sample: GSM1925367
Assay: DAP-seq on PCR-amplified, unmethylated leaf genomic DNA
Peaks: 147
Target rule: peak summit from 1,000 bp upstream to 200 bp downstream of the gene start

Genes with a peak near their start (34):
AAP7 AT1G11340 AT1G27540 AT1G50750 AT1G55045 AT1G63850 AT1G76050 AT2G01020 AT2G01021 AT2G01023 AT2G08986 AT3G08840 AT3G14520 AT3G25750 AT3G28440 AT3G41979 AT3G49460 AT3G63233 AT4G01703 AT4G01730 AT4G09690 AT4G18823 AT4G29930 AT5G10340 AT5G55650
AXS1 CRK LAF1 MYB42 NADK1 PSK3 UGT84B2 WRKY65 ZAC
